ZNF672 (zinc finger protein 672)
Homo sapiens, ChEA3, GTEx co-expression library

Content: the 300 genes whose expression follows the factor's most closely across GTEx samples

Co-expressed genes (300):
TIMM17B, PANK4, ZNF865, ZNF787, SNRNP35, CTDNEP1, RPP25L, LSM10, TMEM11, ESRRA, EMC6, TRPT1, PMF1, POLR2J, APBA3, ENDOG, SH2B2, C19orf47, ATPAF2, DUSP28, DNASE1L1, NDUFB11, RILP, HIGD2A, ANKRD9,
EPS15L1, RAF1, FASTKD4, COX10, TADA2B, MACROD1, TFEB, GMPR, MRPS18A, CHMP6, NSUN5, TMEM143, RNF123, FITM1, NFYC, TWF2, ZNF784, TMED1, MAPKAPK3, PERM1, NDUFS7, ENO3, HCCS, MRPL38, OBSCN,
NUDT22, RP9, TIMM29, RPL3L, TRIM54, ARAF, PROB1, ECSIT, FBXO6, ATG4A, MTMR14, RRAGD, PPP2R3B, SRRD, RRP12, NDUFA7, PAM16, ATP5F1D, MAPKAPK2, MRPL14, NMNAT1, MDH2, IDH2, RAPSN, ASB10,
SPIN1, UBAC1, COX6A2, BORCS6, PTGES3L, MTLN, SDHAF2, ALPK3, ACTN2, PTCD1, CLPP, GYS1, TNNC1, UBE2D1, NDUFV3, ECI1, NDUFB10, MB, SLC25A11, GEMIN7, DUSP13B, ADSS1, MRPL2, C2orf68, FASTKD5,
CKM, SNAI3, TIMM44, RAD23A, STK40, PRKCQ, CAV3, ALDOA, GNG5, SLC29A2, P2RY2, SPAG7, AIMP2, SRL, CYREN, CCDC22, MYO18B, MRPS7, QRSL1, CCDC28B, TRDN, MYPN, TRIM52-AS1, PCBD2, PRADC1,
CYC1, ADSL, TMLHE, DPH2, LENG1, MYOM3, MALSU1, MED11, TCAP, SLC49A4, TRIM72, PYGM, PLPP7, ASB2, PACSIN3, SYPL2, MTFP1, SHLD1, RPP14, NDUFV2, OPA3, CHCHD3, OGDH, ATG4D, COX17,
ZMAT5, NUBP1, ALKBH5, METTL22, PRICKLE3, UQCRFS1, JSRP1, COX5A, MAFA, FEM1A, PARVB, FAM78A, ASB8, CHCHD10, PGM1, RTN4IP1, MAP2K6, RNFT1-DT, TPM3, ZC3HC1, SLC35A4, TNNT1, PDE7A, NDUFS6, MRPS18B,
UQCRC1, RPUSD4, ADRM1, KCNA7, MRM3, NDUFA9, KCNJ11, MIEF2, SDHB, MYOM1, TOM1, THAP4, CHRNA10, PHKG1, TTI1, MRPS9, JMJD6, BCKDK, PPTC7, MRPL58, COQ9, GOT2, MYOZ1, IBA57, PLGRKT,
UNC45B, AGO2, GPATCH3, HEXIM2, RBM24, EEFSEC, CMYA5, UBL7, MKNK2, COX7A1, MIMS1, UBE2B, ASB12, YWHAQ, PEBP4, APOBEC2, ZNF586, TMEM38A, MRPL15, PLEKHF1, MEMO1, MAP3K14, LRRC2, FHL3, TNNI2,
FXN, TMEM186, UBALD2, IP6K3, SMTNL2, POLDIP2, MLX, MRPL12, LMOD3, PRCC, CACNG6, JPH1, SPTB, STAC3, NUDT19, TUBA4A, TACO1, NRAP, NDUFS2, BCKDHA, COQ2, ZNF511, DUSP29, DOCK7, MAP2K3,
PSMD13, GYG1, STYXL2, SLCO5A1, RNF31, AKIRIN2, TRAPPC9, POPDC3, FLII, MAP2K7, EYA4, TOMM40L, SMYD1, FLAD1, LBX1, LRRC39, NIPSNAP2, DCAF6, DPP9, MYOM2, DNTTIP1, MCRIP2, ILRUN, CKMT2, ANKRD23,
KEAP1, COQ10A, HJV, NDUFB9, GUCD1, COX8A, ADCK1, COQ5, SSH2, ASB11, PSMB6, MYL1, PCNT, NDUFA2, NDUFA12, PUDP, NKIRAS2, NT5C1A, FSD2, OXNAD1, KLHL40, DHRS7C, C10orf71, CEP85, PTGES2
